Abnormalities, Drug-Induced
Homo sapiens, Rat Genome Database disease ontology annotations

Congenital abnormalities caused by medicinal substances or drugs of abuse given to or taken by the mother, or to which she is inadvertently exposed during the manufacture of such substances. The concept excludes abnormalities resulting from exposure to non-medicinal chemicals in the environment.

Identifier: DOID:9007828
Synonyms: Drug-Induced Abnormality
Parent terms: is a Congenital Abnormalities
Evidence codes: EXP inferred from experiment

Genes annotated directly (5):
- CAT (catalase): EXP from CTD PMID:21252394
- CRBN (cereblon): EXP from CTD PMID:27751757
- EPHX1 (epoxide hydrolase 1): EXP from CTD PMID:2336087
- RHOA (ras homolog family member A): EXP from CTD PMID:25783350
- WNT11 (Wnt family member 11): EXP from CTD PMID:25783350
